Organism: Homo sapiens
Source: ChEA3 tissue library, other lower GI
Content: genes co-expressed with the factor in samples of this tissue

Co-expressed genes (300):
TECRL, RP11-749H20.3, TRAPPC3L, AC000367.1, KCNV1, TAS2R64P, PGBD2, CCDC169, ZNF280D, RP11-453N18.1, TEX35, GGNBP1, DELEC1, TPRXL, CPLANE1, TPH2, RP11-484L7.2, DDHD1, SRD5A1, CLN5, PUS7L, CFAP69, TAS2R30, CYP46A1, ZNF37A,
AP002962.1, ASB4, IQCF3, LECT2, ZNF782, ZPBP2, HTRA4, RP11-536C10.3, KIAA0825, ZNF81, DYNAP, RPS4XP5, PCM1, DYNC2H1, CYB5R4, UGGT2, CAPS2, CPN2, GADL1, SHPRH, PIAS2, WFDC11, TET2, LHFPL5, ZNF254,
AL023806.1, ZBTB37, TMC2, PHF20L1, ZNF638, ZNF670-ZNF695, BRWD1, ZNF484, TRPS1, ZDHHC15, RP11-157K17.5, HACE1, SHOC1, FBXO15, OR11A1, ADAM32, ZNF780A, RP11-631M21.7, ATM, ZNF451, ATAD2B, TIGD1, TAS2R15P, IGFL4, PIK3C3,
B4GALNT2, FCRL5, AC092881.1, CFL1P1, XRCC2, AC002400.1, PRDM5, B3GAT1, NXNL2, CTD-2554C21.2, AC073052.1, SPATA6L, PTPN4, RIF1, GCSAML, RGR, MTAP, RNF138P1, INTU, MON2, AC008072.1, LINC02898, TEX9, ZC3H11D, ZNF43,
FGF13, NOPCHAP1, ZNF678, AL596220.1, LCLAT1, RP11-75A9.3, POU5F2, ZNF441, ACSM6, SMAD2, USP37, RALGAPA1, ZNF292, RAD51B, MGA, ZMYM2, UNC80, SERPINA10, USP34, PSMD10P1, FER, AP000866.1, RSPRY1, TRIM33, AKR1B15,
MBD5, ZNF493, FBXL4, PHIP, ZNF594, ERCC6L2, USP45, CCDC83, MYO9A, RICTOR, CLOCK, TOGARAM1, SLFN12L, RANBP2, RP11-274J7.3, PPIP5K2, NPAT, ZSCAN30, ALG10B, STK3, CHD1, POTEC, SCAF11, PHC3, DPH6,
TRIP11, SMG1, PLEKHA5, KANSL1L, FAM185BP, ICE2, EFHC1, MMS22L, OSTCP8, EFCAB13, BNIP3P10, AL138479.3, HECTD1, ZBED6, ARIH1, PCNX4, ANGEL2, ZNF93, RUFY2, THADA, NUDT13, TRDMT1, N4BP2L2, MCM9, RP1-224A6.8,
NPAP1, ATRX, CCDC171, KYNU, ZNF736, DDX18P1, NCBP1, TAS2R31, CEP43, CDH12P2, ATR, RP11-393I2.2, BPTF, ARID2, ATF7IP, RP11-274B21.1, FNTA, ZNF519, RP1-37M3.8, BAZ2B, HERC4, RP11-437B10.1, AC023271.1, FZD3, ZNF621,
RP11-351O1.4, RP11-1264N5.1, MLH3, PTPN20, ZNF644, RP11-455G16.1, DDX18P5, BNIP3P40, GPR137C, INTS6, RC3H1, RAD51AP1P1, TAS2R19, MKLN1, ZNF510, KLHL7, ZNF37BP, TSEN15P2, DOCK7, ERVW-1, PREX2, RP11-9J18.1, RP11-568G11.4, PDHA1P1, UBR3,
RP11-317B17.4, RAB11FIP1P1, ZNF121, WDR41, ZFYVE16, RP11-406H23.5, AC006994.1, CH17-64J14.4, ZNF148, CHML, RP11-95I19.2, MED13, RP11-539G18.1, S100PBP, HSPE1P13, VPS13C, RP11-277I20.2, MATR3, RP1-130L23.1, LRP6, ERCC6, RP11-477E3.2, RPL31P58, NAALADL2, TAS2R50,
ZNF333, RO60, NF1, RP11-39E3.5, MAPK6P3, TESPA1, RUFY3, AC024560.3, RP11-797J4.1, ALMS1, NSD3, EVI5, ZBTB20, PFN1P2, MYLK3, TMEM14EP, NAA25, RP11-52I18.1, DZIP3, MRPS30, HOOK3, RP11-342L8.2, RP3-415N12.1, TAS2R3, PPM1D,
AP000705.8, ACSM2A, RP1-315G1.1, RP11-95J11.1, USP15, MAP3K1, ZNF562, ANKRD20A19P, UBR1, ZNF737, TAS2R14, MRPL42, ZNF207, SOX5, RP11-631M6.3, ZNF471, CTD-2540L5.9, ALPK1, PRDX3P4, RNASEL, PSME4, DNAH14, RESF1, CRYZP1, BRD10

Transcription factor: ZNF480 (zinc finger protein 480)
